# nhr-21 (NR LBD domain-containing protein)

Organism: Caenorhabditis elegans
Source: TransmiR v3, ChIP-seq

Level 1: binding at a predicted promoter (24):
cel-mir-1824 cel-mir-1830 cel-mir-2216 cel-mir-2221 cel-mir-230 cel-mir-235 cel-mir-239a cel-mir-243 cel-mir-246 cel-mir-249 cel-mir-354 cel-mir-356a cel-mir-4929 cel-mir-52 cel-mir-5549 cel-mir-5595 cel-mir-58a cel-mir-60 cel-mir-73 cel-mir-74 cel-mir-80 cel-mir-8192 cel-mir-8210 cel-mir-84

Level 2: binding at a promoter supported by high-throughput data (11):
- cel-mir-54
- cel-mir-229
- cel-mir-79
- cel-mir-64
- cel-mir-66
- cel-mir-47
- cel-mir-65
- cel-mir-2215
- cel-let-7
- cel-mir-56
- cel-mir-55
